Relations of Homo sapiens CHD5 in curated interaction databases, through Pathway Commons

CHD5 interacts with ADAR (BioGRID) [PMID 32433965]; ADARB1 (BioGRID) [PMID 32433965]; ADNP2 (BioGRID) [PMID 33961781]; ARID4B (BioGRID) [PMID 24981860]; BAG2 (BioGRID) [PMID 33961781]; BCL11A (BioGRID) [PMID 24981860]; BCL11B (BioGRID) [PMID 24981860, 33961781]; BPTF (BioGRID) [PMID 24981860]; BRD1 (BioGRID) [PMID 27142060]; BRMS1L (BioGRID) [PMID 24981860]; C17orf49 (BioGRID) [PMID 24981860]; CBX3 (IntAct/BioGRID) [PMID 21888893, 33961781]; CDK2AP1 (BioGRID) [PMID 24981860, 33961781]; CDK2AP2 (BioGRID) [PMID 33283408]; CDK7 (IntAct) [PMID 29568061]; CHAF1B (IntAct/BioGRID) [PMID 24981860]; CHD3 (BioGRID) [PMID 24981860, 28977666]; CHD4 (BioGRID) [PMID 21555454, 25247294, 32744500]; EGFR (IntAct) [PMID 24658140, 31980649]; EIF5 (BioGRID) [PMID 26344197]; GATAD2A (IntAct/BioGRID) [PMID 25247294, 28514442, 33961781]; GATAD2B (IntAct/BioGRID) [PMID 24981860, 25247294, 26186194, 28514442, 33961781]; H3-4 (BioGRID) [PMID 25247294]; H3C1 (BioGRID) [PMID 36089195]; H3C10 (BioGRID) [PMID 36089195].
CHD5 interacts with H3C11 (BioGRID) [PMID 36089195]; H3C12 (BioGRID) [PMID 36089195]; H3C2 (BioGRID) [PMID 36089195]; H3C3 (BioGRID) [PMID 36089195]; H3C4 (BioGRID) [PMID 36089195]; H3C6 (BioGRID) [PMID 36089195]; H3C7 (BioGRID) [PMID 36089195]; H3C8 (BioGRID) [PMID 36089195]; HCK (IntAct/BioGRID) [PMID 31980649]; HDAC1 (IntAct/BioGRID) [PMID 25247294, 26344197, 28514442, 33961781]; HDAC2 (BioGRID) [PMID 25247294, 26344197]; HEXIM1 (BioGRID) [PMID 29845934]; HMGXB4 (BioGRID) [PMID 24981860]; HSPA2 (BioGRID) [PMID 33961781]; KDR (IntAct/BioGRID) [PMID 35384245]; LIN37 (BioGRID) [PMID 24981860]; LIN9 (BioGRID) [PMID 24981860]; MBD2 (BioGRID) [PMID 24981860, 25247294]; MBD3 (IntAct/BioGRID) [PMID 25123934, 25247294]; MBD3L1 (BioGRID) [PMID 33961781]; MBD3L2 (BioGRID) [PMID 33961781]; MTA1 (BioGRID) [PMID 25247294, 26344197]; MTA2 (BioGRID) [PMID 24981860, 25247294, 26344197]; MTA3 (BioGRID) [PMID 24981860, 25247294]; MYBL2 (BioGRID) [PMID 24981860].
CHD5 interacts with MYC (IntAct) [PMID 17353931]; PHF12 (BioGRID) [PMID 24981860]; PHIP (BioGRID) [PMID 29089422]; PRC1 (BioGRID) [PMID 31586073]; PWWP2A (BioGRID) [PMID 24981860]; RBBP4 (BioGRID) [PMID 25247294, 33961781]; RBBP7 (IntAct/BioGRID) [PMID 25247294, 26186194, 28514442, 33961781]; RNF43 (BioGRID) [PMID 35676246]; SAP130 (BioGRID) [PMID 24981860]; SAP30 (BioGRID) [PMID 24981860]; SHPRH (BioGRID) [PMID 24981860]; SIN3B (BioGRID) [PMID 24981860]; SMG7 (BioGRID) [PMID 29395067]; SOX15 (IntAct/BioGRID) [PMID 35140242]; SUB1 (BioGRID) [PMID 26344197]; SUDS3 (BioGRID) [PMID 24981860]; TOP3B (BioGRID) [PMID 35748872]; VIRMA (BioGRID) [PMID 29507755]; WDR77 (BioGRID) [PMID 28977470]; ZBTB2 (BioGRID) [PMID 33301849]; ZMYND8 (BioGRID) [PMID 31753913]; ZNF219 (IntAct/BioGRID) [PMID 24981860, 26186194, 28514442, 33961781].